Gene set: Butyrylcholinesterase deficiency
Species: Homo sapiens
Database: Enrichr library Rare Diseases AutoRIF ARCHS4 Predictions
Set type: genes associated with a disease
Resource: https://amp.pharm.mssm.edu/geneshot/

Genes (200):
CORO6, PROB1, PLPP7, MYOM3, RP11-766F14.2, TNNC2, MYL11, SVIL, SRPK3, ACO2, CMYA5, CTNNA3, TNNI2, TMEM52, POPDC3, CSRP3, PHKA1, NT5C1A, SYNPO, KLHL41, HJV, SRL, CKM, ACTA1, PPP1R3C,
SHISA4, FBXO40, MAP4, MYBPC2, MYLK2, DCAF6, USP13, MYOM1, MYOZ2, FBP2, PLN, TRDN, KLHL31, LRRC39, GYS1, LRRC14B, PGM1, DES, STYXL2, CH17-472G23.4, SCN4A, PFKM, ALPK3, SMTNL1, CACNG1,
NRAP, MYH2, ADPRHL1, MLIP, APOBEC2, FITM1, HSPB2-C11orf52, NEB, ATP2A2, CA3, ZYG11B, PDLIM3, ART3, TNNI1, TCEA3, MFN2, TRIM63, SPEG, PERM1, TNNC1, LDB3, RBM24, SH3BGR, PGAM2, PDE4DIP,
JPH1, OBSCN, MYOZ3, PRKAG3, AC013461.1, TRIM54, CASQ2, MB, TNNT3, SYPL2, CKMT2, HHATL, PPP1R12B, AGL, TACC2, NFE2L1, FYCO1, PPP1R3A, CAND2, C10orf71, FBXO32, OGDH, COX6A2, TMEM38A, ZBTB47,
ASB11, FHL3, AMPD1, CAP2, ANKRD2, SLN, MYH1, ANKRD23, ACTN3, MYADML2, ABRA, RPL3L, KLHL40, MYOT, HSPB6, SMYD1, STAC3, SMCO1, TCAP, GAMT, SGCA, SEMA6C, CASQ1, PEBP4, RTN2,
HSPB8, DUSP13B, GPD1L, VGLL2, CALML6, MYL1, LDHD, ART1, LRRC20, TPM2, LMOD2, CLIC5, SMTNL2, MYO18A, KIF1C, TMOD4, JPH2, FHL1, KCNJ12, TTN, ASB2, XIRP2, SLC25A4, ASB5, ATP2A1,
SYNPO2L, ASB15, KBTBD12, SGCG, TXLNB, ACTN2, CFL2, PYGM, UBR3, YIPF7, TNNT1, ASB10, DUSP29, MYF6, FXYD1, MYO18B, ADSS1, HRC, BIN1, NNT, HSPB7, SNTA1, KLHL38, ABLIM2, COQ8A,
PPDPFL, S100A1, XIRP1, PFKFB1, CLCN1, CAVIN4, LRRC2, STBD1, MYBPC1, MSS51, ENO3, MYL3, SMPX, RPL7P3, MYPN, MYH7, PACSIN3, MYOM2, SYNM, RP11-451G4.2, UNC45B, PTP4A3, MYOZ1, DHRS7C, UCP3
